# abnormal subthalamic nucleus morphology

Organism: Mus musculus
Source: Mouse Genome Informatics, Mammalian Phenotype annotations of single-gene genotypes

any structural anomaly of the lens-shaped nucleus located in the ventral part of the subthalamus on the inner aspect of the internal capsule that is concerned with the integration of somatic motor function

Genes whose perturbation gives this phenotype (1):
- Htt (huntingtin): Htt<tm1Hay>/Htt<+> PMID:7774020

Identifier: MP:0000835
Synonyms: abnormal corpus luysi morphology
Parent terms: is a abnormal subthalamus morphology; is a abnormal basal ganglion morphology
